Organism: Homo sapiens
Source: miEAA, miRPathDB GO Biological process mature

microRNAs (15):
hsa-miR-125a-5p, hsa-miR-149-5p, hsa-miR-17-3p, hsa-miR-17-5p, hsa-miR-18a-3p, hsa-miR-199a-3p, hsa-miR-3177-3p, hsa-miR-3191-3p, hsa-miR-324-3p, hsa-miR-331-3p, hsa-miR-423-5p, hsa-miR-432-3p, hsa-miR-5681b, hsa-miR-615-3p, hsa-miR-96-5p

microRNA set: glycolytic process through fructose-6-phosphate
